Organism: Homo sapiens
Source: miEAA, miRTarBase mature

microRNAs (13):
hsa-miR-1224-3p, hsa-miR-1260a, hsa-miR-1260b, hsa-miR-2681-3p, hsa-miR-375-3p, hsa-miR-4433b-5p, hsa-miR-532-3p, hsa-miR-551b-5p, hsa-miR-5684, hsa-miR-6511a-3p, hsa-miR-6511b-3p, hsa-miR-6750-3p, hsa-miR-96-3p

microRNA set: SLC25A42
